CSRP1
Homo sapiens, miEAA, miRTarBase mature

microRNAs (32):
hsa-miR-1-3p, hsa-miR-1207-3p, hsa-miR-122-5p, hsa-miR-124-3p, hsa-miR-1277-5p, hsa-miR-1306-5p, hsa-miR-192-3p, hsa-miR-3145-5p, hsa-miR-3161, hsa-miR-3199, hsa-miR-365a-5p, hsa-miR-365b-5p, hsa-miR-4269, hsa-miR-4315, hsa-miR-4482-3p, hsa-miR-4514, hsa-miR-4640-5p, hsa-miR-4692, hsa-miR-4726-5p, hsa-miR-4742-5p, hsa-miR-501-3p, hsa-miR-502-3p, hsa-miR-519d-5p, hsa-miR-587, hsa-miR-599,
hsa-miR-6508-3p, hsa-miR-6715b-5p, hsa-miR-6807-5p, hsa-miR-6884-3p, hsa-miR-7159-3p, hsa-miR-767-5p, hsa-miR-8052
